# Melnick-Needles syndrome

Organism: Mus musculus
Source: Alliance of Genome Resources disease annotations
Evidence codes: IEA electronic annotation

An otopalatodigital syndrome spectrum disorder characterized by short stature, facial dysmorphism, osseous abnormalities involving the majority of the axial and appendicular skeleton resulting in impaired speech and masticatory problems that has material basis in heterozygous or hemizygous mutation in the FLNA gene on chromosome Xq28.

Associated genes (1):
- Flna (filamin, alpha): implicated via orthology, IEA based on FLNA (Hsa)

Identifier: DOID:0111788
Synonyms: Melnick Needles Osteodysplasty; MNS; Osteodysplasty of Melnick and Needles
Parent terms: is a X-linked monogenic disease; is a otopalatodigital syndrome spectrum disorder
